# Astro L1-6 FGFR3 PLCG1 - Brain

Organism: Homo sapiens
Source: Enrichr library HuBMAP ASCTplusB augmented 2022
Set type: marker genes of a cell type
Resource: https://hubmapconsortium.github.io/ccf-asct-reporter/

Genes (102):
- ABCA2 (ATP binding cassette subfamily A member 2)
- ABCA8 (ATP binding cassette subfamily A member 8)
- ACSBG1 (acyl-CoA synthetase bubblegum family member 1)
- ADAM33 (ADAM metallopeptidase domain 33)
- ADAMTS8 (ADAM metallopeptidase with thrombospondin type 1 motif 8)
- ADCY5 (adenylate cyclase 5)
- AGT (angiotensinogen)
- AIFM3 (AIF family member 3)
- AK5 (adenylate kinase 5)
- ALDH1L1 (aldehyde dehydrogenase 1 family member L1)
- ANKRD24 (ankyrin repeat domain 24)
- ANKRD35 (ankyrin repeat domain 35)
- ARNT2 (aryl hydrocarbon receptor nuclear translocator 2)
- ATP10A (ATPase phospholipid transporting 10A (putative))
- ATP1A2 (ATPase Na+/K+ transporting subunit alpha 2)
- C16orf89 (chromosome 16 open reading frame 89)
- CACNA1C (calcium voltage-gated channel subunit alpha1 C)
- CARNS1 (carnosine synthase 1)
- CBX7 (chromobox 7)
- CHRD (chordin)
- CKMT2 (creatine kinase, mitochondrial 2)
- CLEC14A (C-type lectin domain containing 14A)
- COL16A1 (collagen type XVI alpha 1 chain)
- COL5A3 (collagen type V alpha 3 chain)
- COX7A1 (cytochrome c oxidase subunit 7A1)
- CRYAB (crystallin alpha B)
- CX3CL1 (C-X3-C motif chemokine ligand 1)
- DAAM2 (dishevelled associated activator of morphogenesis 2)
- DCN (decorin)
- EXTL1 (exostosin like glycosyltransferase 1)
- FAM182B (family with sequence similarity 182 member B)
- FAM90A1 (family with sequence similarity 90 member A1)
- FAXDC2 (fatty acid hydroxylase domain containing 2)
- FGF1 (fibroblast growth factor 1)
- FIBIN (fin bud initiation factor homolog)
- FXYD1 (FXYD domain containing ion transport regulator 1)
- GALNT15 (polypeptide N-acetylgalactosaminyltransferase 15)
- GALNT16 (polypeptide N-acetylgalactosaminyltransferase 16)
- GFAP (glial fibrillary acidic protein)
- GJA4 (gap junction protein alpha 4)
- GPR17 (G protein-coupled receptor 17)
- HCN2 (hyperpolarization activated cyclic nucleotide gated potassium and sodium channel 2)
- HHIPL1 (HHIP like 1)
- HS3ST2 (heparan sulfate-glucosamine 3-sulfotransferase 2)
- HSPA2 (heat shock protein family A (Hsp70) member 2)
- IL34 (interleukin 34)
- ISLR (immunoglobulin superfamily containing leucine rich repeat)
- ITIH5 (inter-alpha-trypsin inhibitor heavy chain 5)
- IZUMO4 (IZUMO family member 4)
- KCNIP3 (potassium voltage-gated channel interacting protein 3)
- KIAA1755 (KIAA1755)
- LAMA2 (laminin subunit alpha 2)
- LCNL1 (lipocalin like 1)
- LGI4 (leucine rich repeat LGI family member 4)
- LIMS2 (LIM zinc finger domain containing 2)
- LMOD1 (leiomodin 1)
- LOC105376917 (uncharacterized LOC105376917)
- LRP4 (LDL receptor related protein 4)
- MAP1A (microtubule associated protein 1A)
- MMP28 (matrix metallopeptidase 28)
- MYOM2 (myomesin 2)
- NFASC (neurofascin)
- NTNG2 (netrin G2)
- PAMR1 (peptidase domain containing associated with muscle regeneration 1)
- PCDHGA12 (protocadherin gamma subfamily A, 12)
- PCDHGC5 (protocadherin gamma subfamily C, 5)
- PDE8B (phosphodiesterase 8B)
- PDGFRB (platelet derived growth factor receptor beta)
- PNPLA7 (patatin like domain 7, lysophospholipase)
- PPP1R1B (protein phosphatase 1 regulatory inhibitor subunit 1B)
- PRELP (proline and arginine rich end leucine rich repeat protein)
- PRODH (proline dehydrogenase 1)
- PTGDS (prostaglandin D2 synthase)
- RANBP3L (RAN binding protein 3 like)
- RAPGEF3 (Rap guanine nucleotide exchange factor 3)
- RASL12 (RAS like family 12)
- RGN (regucalcin)
- RGS11 (regulator of G protein signaling 11)
- RGS5 (regulator of G protein signaling 5)
- RNF112 (ring finger protein 112)
- RP11-822E23.6
- SEC16B (SEC16 homolog B, endoplasmic reticulum export factor)
- SEPTIN4 (septin 4)
- SFXN5 (sideroflexin 5)
- SGCD (sarcoglycan delta)
- SLC25A18 (solute carrier family 25 member 18)
- SLC39A12 (solute carrier family 39 member 12)
- SLC6A12 (solute carrier family 6 member 12)
- SLC6A13 (solute carrier family 6 member 13)
- SLCO1C1 (solute carrier organic anion transporter family member 1C1)
- SNED1 (sushi, nidogen and EGF like domains 1)
- SNPH (syntaphilin)
- SORBS1 (sorbin and SH3 domain containing 1)
- SPARCL1 (SPARC like 1)
- TAMALIN (trafficking regulator and scaffold protein tamalin)
- TNS1 (tensin 1)
- TRPV3 (transient receptor potential cation channel subfamily V member 3)
- VSTM4 (V-set and transmembrane domain containing 4)
- VWF (von Willebrand factor)
- YPEL4 (yippee like 4)
- ZBTB47 (zinc finger and BTB domain containing 47)
- ZNF365 (zinc finger protein 365)
